NAD-dependent protein-lysine depropionylase activity
Macaca mulatta, Gene Ontology annotations

Catalysis of the reaction:H2O + N(6)-propanoyl-L-lysyl-[protein] + NAD+ = 3''-O-propanoyl-ADP-D-ribose + L-lysyl-[protein] + nicotinamide.

Identifier: GO:0106231
Parent terms: is a NAD-dependent protein lysine deacylase activity
Aspect: molecular function
Evidence codes: IEA electronic annotation

Genes annotated directly (2):
- SIRT1 (sirtuin 1): enables, IEA
- SIRT7 (sirtuin 7): enables, IEA
